Compounds and their targets, DGIdb
Organism: Homo sapiens

GNF-PF-3964: MTOR (DTC); TP53 (DTC)
Novolimus: MTOR (TTD)
MTORC1/2 KINASE INHIBITOR BI 860585: MTOR (TTD)
GDC-0349: MTOR (TTD)
DS-3078: MTOR (TTD)
LAM-001: MTOR (TTD)
SIROLIMUS ALBUMIN-BOUND NANOPARTICLES: MTOR (TTD)
ZOTAROLIMUS: MTOR (TTD); FKBP1A (inhibitor; ChEMBL, GuideToPharmacology)
PWT-33597: MTOR (TTD); PIK3CA (TTD)
TAFA-93: MTOR (TdgClinicalTrial)
PALOMID 529: MTOR (TdgClinicalTrial)
PIMECROLIMUS: MTOR (TdgClinicalTrial); FKBP1A (inhibitor; ChEMBL, TEND); PPP3CA (TTD)
RAPALINK-1: MTOR (inhibitor; CIViC, GuideToPharmacology)
DS-3078A: MTOR (inhibitor; CancerCommons, ChEMBL)
PALOMID-529: MTOR (inhibitor; ChEMBL)
RG-7603: MTOR (inhibitor; ChEMBL)
AZD-8055: MTOR (inhibitor; ChEMBL, DTC); FKBP1A (DTC)
KU-0063794: MTOR (inhibitor; GuideToPharmacology)
CZ415: MTOR (inhibitor; GuideToPharmacology)
WYE-354: MTOR (inhibitor; GuideToPharmacology)
XL388: MTOR (inhibitor; GuideToPharmacology)
BEZ 235: MTOR (inhibitor; TALC)
KD020: MTTP (TTD)
USISTAPIDE: MTTP (TTD)
GRANOTAPIDE: MTTP (TTD)
Anti-MUC1 mab: MUC1 (TTD)
MUC1-Poly-ICLC: MUC1 (TTD)
CAR-T cells targeting MUC1: MUC1 (TTD)
CAR-T Cells targeting MUCI: MUC1 (TTD)
CAR-T cells targeting Muc1: MUC1 (TTD)
LIPOSOMAL MUC1/PET-LIPID A VACCINE ONT-10: MUC1 (TTD)
BrevaRex: MUC1 (TTD)
G0-203-2c: MUC1 (TTD)
Anti-MUC1 CAR T Cells: MUC1 (TTD)
Anti-MUC1 CAR-T cells: MUC1 (TTD)
ICO-25: MUC1 (TTD)
Muc1-specific gene-engineered T cells: MUC1 (TTD)
MUC-1 CART cell immunotherapy: MUC1 (TTD)
IMMUCIN: MUC1 (TTD)
CAR-T cells targeting Mucl: MUC1 (TTD)
